Organism: Mus musculus
Source: miEAA, GO Annotations indirect mature

microRNAs (236):
mmu-miR-1195, mmu-miR-741-3p, mmu-miR-1941-3p, mmu-miR-27b-3p, mmu-miR-15a-5p, mmu-miR-3074-5p, mmu-miR-344e-3p, mmu-miR-448-3p, mmu-miR-19b-3p, mmu-miR-139-5p, mmu-miR-136-5p, mmu-miR-181a-5p, mmu-let-7f-5p, mmu-miR-344d-3p, mmu-miR-669c-3p, mmu-miR-5136, mmu-miR-5121, mmu-miR-582-5p, mmu-miR-1194, mmu-miR-760-5p, mmu-miR-872-5p, mmu-miR-126a-5p, mmu-miR-411-5p, mmu-miR-687, mmu-miR-129-1-3p,
mmu-miR-467f, mmu-miR-466q, mmu-miR-377-3p, mmu-miR-466a-3p, mmu-miR-466c-3p, mmu-miR-16-5p, mmu-miR-26a-5p, mmu-miR-1198-5p, mmu-miR-466m-5p, mmu-miR-592-5p, mmu-miR-128-3p, mmu-miR-3969, mmu-miR-210-3p, mmu-miR-680, mmu-miR-590-3p, mmu-miR-30e-5p, mmu-miR-495-3p, mmu-miR-5127, mmu-miR-5128, mmu-miR-544-5p, mmu-miR-466h-5p, mmu-miR-466i-3p, mmu-let-7d-5p, mmu-miR-692, mmu-miR-143-5p,
mmu-miR-770-3p, mmu-miR-290a-5p, mmu-miR-511-3p, mmu-miR-3064-5p, mmu-miR-875-3p, mmu-miR-203-5p, mmu-miR-1897-5p, mmu-miR-466p-3p, mmu-miR-297b-5p, mmu-miR-466i-5p, mmu-miR-466p-5p, mmu-miR-152-3p, mmu-miR-374b-5p, mmu-miR-1960, mmu-miR-466n-3p, mmu-miR-672-5p, mmu-miR-743b-3p, mmu-miR-466m-3p, mmu-let-7e-5p, mmu-miR-669n, mmu-miR-467g, mmu-miR-129-2-3p, mmu-miR-302d-3p, mmu-let-7c-5p, mmu-miR-140-5p,
mmu-miR-466a-5p, mmu-miR-212-3p, mmu-miR-329-3p, mmu-miR-185-5p, mmu-miR-3085-3p, mmu-miR-672-3p, mmu-miR-148a-3p, mmu-miR-146a-3p, mmu-miR-1906, mmu-miR-691, mmu-miR-302a-3p, mmu-miR-466d-3p, mmu-miR-294-3p, mmu-miR-149-5p, mmu-miR-384-3p, mmu-miR-883b-5p, mmu-miR-546, mmu-miR-542-3p, mmu-miR-758-3p, mmu-miR-669f-3p, mmu-miR-488-3p, mmu-miR-137-3p, mmu-miR-130a-3p, mmu-miR-466d-5p, mmu-miR-1197-3p,
mmu-miR-673-5p, mmu-miR-3065-5p, mmu-miR-696, mmu-miR-3057-5p, mmu-miR-471-3p, mmu-miR-3967, mmu-miR-669j, mmu-miR-216b-5p, mmu-miR-873a-5p, mmu-miR-3082-3p, mmu-miR-466e-5p, mmu-miR-676-3p, mmu-miR-98-5p, mmu-miR-7b-5p, mmu-miR-100-5p, mmu-miR-204-5p, mmu-miR-669m-5p, mmu-miR-3106-5p, mmu-miR-541-5p, mmu-miR-342-3p, mmu-miR-3105-5p, mmu-miR-466b-3p, mmu-miR-713, mmu-miR-200a-3p, mmu-miR-148b-3p,
mmu-miR-24-3p, mmu-miR-876-3p, mmu-miR-295-3p, mmu-miR-3572-3p, mmu-miR-451a, mmu-miR-297a-5p, mmu-miR-335-3p, mmu-miR-410-3p, mmu-miR-3089-5p, mmu-miR-105, mmu-miR-327, mmu-miR-466o-3p, mmu-miR-3473c, mmu-miR-301b-3p, mmu-miR-694, mmu-miR-34a-5p, mmu-miR-466k, mmu-miR-3087-3p, mmu-miR-3097-5p, mmu-miR-1958, mmu-miR-3082-5p, mmu-miR-878-5p, mmu-miR-1896, mmu-miR-339-3p, mmu-miR-216a-5p,
mmu-miR-141-3p, mmu-miR-301a-3p, mmu-miR-324-3p, mmu-miR-17-5p, mmu-miR-199b-3p, mmu-miR-690, mmu-miR-5098, mmu-miR-297b-3p, mmu-miR-223-3p, mmu-miR-466j, mmu-miR-1b-5p, mmu-miR-3473a, mmu-miR-669b-5p, mmu-miR-343, mmu-miR-291a-3p, mmu-miR-466l-5p, mmu-miR-466e-3p, mmu-miR-297c-5p, mmu-miR-1983, mmu-let-7a-5p, mmu-miR-686, mmu-miR-99a-5p, mmu-miR-299a-3p, mmu-miR-1188-5p, mmu-miR-1912-3p,
mmu-miR-99b-5p, mmu-miR-1187, mmu-miR-1961, mmu-miR-1192, mmu-miR-3110-5p, mmu-miR-132-3p, mmu-miR-743a-3p, mmu-miR-340-5p, mmu-miR-150-5p, mmu-miR-412-3p, mmu-miR-362-5p, mmu-miR-339-5p, mmu-miR-323-3p, mmu-miR-153-3p, mmu-miR-706, mmu-miR-130b-3p, mmu-miR-1224-5p, mmu-miR-667-3p, mmu-miR-466f-3p, mmu-miR-1b-3p, mmu-miR-5110, mmu-miR-3100-3p, mmu-let-7i-5p, mmu-miR-362-3p, mmu-miR-190a-5p,
mmu-miR-1306-5p, mmu-miR-5125, mmu-miR-1264-3p, mmu-miR-494-3p, mmu-let-7g-5p, mmu-miR-129-5p, mmu-miR-669m-3p, mmu-miR-27a-3p, mmu-miR-3102-5p, mmu-miR-882, mmu-miR-677-5p, mmu-let-7b-5p, mmu-miR-883a-5p, mmu-miR-9-5p, mmu-miR-574-5p, mmu-miR-369-3p, mmu-miR-425-5p, mmu-miR-669i, mmu-miR-503-5p, mmu-miR-302b-3p, mmu-miR-3470a, mmu-miR-199a-3p, mmu-miR-19a-3p, mmu-miR-434-3p, mmu-miR-539-5p,
mmu-miR-292a-5p, mmu-miR-1968-5p, mmu-miR-350-3p, mmu-miR-3470b, mmu-miR-466l-3p, mmu-miR-712-5p, mmu-miR-325-3p, mmu-miR-34b-5p, mmu-miR-124-3p, mmu-miR-5101, mmu-miR-466n-5p

microRNA set: presynaptic membrane (GO:0042734)
